Organism: Homo sapiens
Source: MSigDB 2026.2.Hs, GO biological process

Members (101):
ACTN2, ADD1, ADD2, ADD3, APC, APC2, ARHGEF2, ASB2, ASPH, ATXN7, AURKB, AVIL, BMERB1, CAMSAP2, CAPG, CAPZA1, CAPZA2, CAPZA3, CAPZB, CARMIL1, CARMIL2, CCSAP, CFL1, CFL2, CIB1,
CKAP2, CKAP5, CLASP1, CLASP2, CRACD, DSTN, EPS8, F2RL1, FGF13, FLII, GAS2L1, GAS2L2, GSN, HDAC6, HDGFL3, KATNB1, KIF18A, KIF18B, KIF19, KIF21A, KIF24, KIF2A, KIF2B, KIF2C, LIMA1,
LMOD1, LMOD2, LMOD3, MAP1A, MAP1B, MAP1S, MICAL1, MICAL2, MICAL3, MID1IP1, MTPN, NAV3, NCKAP5, NCKAP5L, NES, PDXP, PIK3CA, PLEK, PLEKHH2, PPP1R9B, RDX, SCIN, SEMA5A, SH3BP1, SLN,
SPAST, SPEF1, STMN1, STMN2, STMN3, STMN4, STMND1, SVIL, SWAP70, TAOK1, TMOD1, TMOD2, TMOD3, TMOD4, TPX2, TRIM54, TRIOBP, TRPV4, TTBK2, TWF1, TWF2, VIL1, VILL, VPS4B, WASHC2C,
WDR1

Set: GOBP_PROTEIN_DEPOLYMERIZATION
protein depolymerization
Exact source: GO:0051261
